PMC2909599__F1
Homo sapiens, Harmonizome dataset PFOCR Pathway Figure Associations 2023

GLP-1 acts by means of the GLP-1-R to stimulate adenylyl cyclase (AC), and thereby cAMP production, and to activate the cAMP-binding proteins PKA and Epac (Pathway Figure Optical Character Recognition, )

Study: PMC2909599
Link: https://pfocr.wikipathways.org/figures/PMC2909599__F1.html
Set type: pathway

Genes (10):
BTC, FOXA2, IGF1, IGF1R, IRS2, FOXO1, EGFR, GLP1R, GAB1, GRB2
